# Radiation Injuries, Experimental

Organism: Homo sapiens
Source: Harmonizome dataset CTD Gene-Disease Associations
Set type: disease
Association: gene-disease associations by manual literature curation
Measurement: association by literature curation

Genes (10):
PCNA, NOS1, TNF, MAPK1, MAPK3, SOD1, SOD2, IL18, IL1B, IFNG

Link: http://ctdbase.org/detail.go?type=disease&acc=MESH:D011833
